# ventriculo bulbo valve formation

Organism: Danio rerio
Source: ZFIN single-gene phenotypes, by affected structure or process
Aspect: biological process

The developmental process pertaining to the initial formation of the ventriculo bulbo valve from unspecified parts. This process begins with the specific processes that contribute to the appearance of the discrete structure and ends when the structural rudiment is recognizable.

Genes whose perturbation gives this phenotype (1):
- egr3 (early growth response 3): (decreased process quality) egr3<bns577/bns577>; bns193Tg; s843Tg ZDB-PUB-240516-5; (decreased process quality) egr3<bns522/bns522>; bns193Tg; s843Tg ZDB-PUB-240516-5

Identifier: GO:0003196
Parent terms: is a heart valve formation; part of ventriculo bulbo valve morphogenesis
